5-formyltetrahydrofolate cyclo-ligase activity
Pseudomonas aeruginosa PAO1, Gene Ontology annotations

Catalysis of the reaction: 5-formyltetrahydrofolate + ATP = 5,10-methenyltetrahydrofolate + ADP + H+ + phosphate.

Identifier: GO:0030272
Parent terms: is a cyclo-ligase activity
Aspect: molecular function
Evidence codes: IBA biological aspect of ancestor; IEA electronic annotation

Genes annotated directly (1):
- PA5228 (5-formyltetrahydrofolate cyclo-ligase): enables, IEA; IBA
